Organism: Sus scrofa
Source: Gene Ontology annotations
Aspect: biological process
Evidence codes: IBA biological aspect of ancestor

Genes annotated directly: involved in, IBA (16):
- ATG2A (autophagy related 2A)
- ATG2B (autophagy related 2B)
- ATG4A (autophagy related 4A cysteine peptidase)
- ATG4B (autophagy related 4B cysteine peptidase)
- ATG4C (autophagy related 4C cysteine peptidase)
- ATG4D (autophagy related 4D cysteine peptidase)
- ATG5 (autophagy related 5)
- ATG7 (autophagy related 7)
- ATG9A (autophagy related 9A)
- ATG9B (autophagy related 9B)
- RB1CC1 (RB1 inducible coiled-coil 1)
- SNX30 (sorting nexin family member 30)
- SNX7 (sorting nexin 7)
- ULK1 (unc-51 like autophagy activating kinase 1)
- ULK2 (unc-51 like autophagy activating kinase 2)
- ULK3 (unc-51 like kinase 3)

GO term: piecemeal microautophagy of the nucleus
Degradation of a cell nucleus by microautophagy.
Identifier: GO:0034727
Synonyms: PMN
Parent terms: is a microautophagy; is a nucleophagy
